# ZNF878 (zinc finger protein 878)

Organism: Homo sapiens
Source: ChEA3 tissue library, retina
Content: genes co-expressed with the factor in samples of this tissue

Co-expressed genes (300):
SCML2, ADNP, ZNF280C, MIS12, RP11-420K14.6, FBXO11, SRSF10, ZNF730, JADE3, DDX5, ZNF137P, C21orf91, WDR26, CCDC117, ZNF682, PSME4, BRD2, BNIP3P27, ZNF146, ZNF443, RP11-15H20.8, PAXBP1, SPIN4, TMSB4XP6, XPO1,
ZNF98, TTI1, LL22NC03-80A10.6, CH17-258A22.4, BNIP3P17, UBE2L4, ZNF749, RBMX, ZNF69, CASK, YWHAE, ZNF260, ATAD5, ZNF550, SRSF1, ZNF551, TAF4, PHF6, CTC-559E9.13, HMGXB4, METTL4, SMC1A, USP49, ZNF607, DDX3X,
MED1, DDX39B, NRAS, ZNF778, ZNF20, ZNF833P, ZNF738, RBM39, POLG2, ZNF845, HSP90AB1, UBTD2, MSH6, NFYA, C18orf54, ACLY, CNOT1, CBX1, HNRNPA3, NUDT21, GOLGA6L9, RPL17P51, SRSF6, ZNF235, BRWD3,
ZCCHC14, ZNF708, ZNF799, PRR14L, SS18L1, BAZ2A, CCP110, TRAPPC13P1, ZNF846, SSH2, ZNF587B, IGF2BP1, MEX3C, SETD5, ZNF232, UBE2Q2P2, UBE2G1, RNF138, ZNF266, HNRNPC, ZC3H11A, ZFP30, LTN1, TNRC6A, MMD,
RP11-255H23.2, DYNC1LI2, AC109631.1, TOP2A, SYNRG, RALGAPB, BNIP3P22, ZNF849P, RP11-242D8.2, CCDC82, RPS3AP3, SET, PAFAH1B1, OR1AA1P, LRRC37A4P, MYH10, PKN2, RBBP9, UBA2, PGBD1, RP11-115N12.1, LMAN1, MORC2, EZH2, ACACA,
AP1G1, CELF1, RPL23AP81, ZNF354A, PPEF1, ABHD3, ZNF816, SNX6P1, ZNF461, SPAG9, FAM217B, MTMR8, DDX52, NPEPPS, MYSM1, SMAD4, RGL4, ZNF841, BRI3BPP1, THOC1, ILF3, KCNT2, NUP50, IREB2, ZNF45,
DHX57, ZBED4, E2F6, H3-3A, TET3, ZNF887P, CAPRIN1, CDK5RAP2, HIC2, ZNF182, RBM41, BRWD1P1, AC017079.3, CNOT6, ZNF664, LUC7L2, ELAVL1, SON, DCAF7, TRA2B, ZNF318, MSL1, NCBP3, BNIP3P24, NUP153,
RIBC2, RAD21, RP11-488L18.4, RP11-369G6.2, RP11-420K14.3, TRA2A, ZNF473, AC108039.1, TIPRL, TBCE, NONO, TARDBP, ZNF567, ARMCX5, RPL21P3, HNRNPK, DCC, CSNK2A1, USP48, PAPOLA, ZNF711, ZNF281, ANKFY1, ZNF180, RBL1,
HNRNPH3, PPP4R3A, TGIF2, PPP4R1L, SUZ12, CTC-260E6.9, ENAH, AC006449.1, AC006449.2, ZNF781, GTF3C4, COIL, AMER1, OGT, TOP1, HNRNPU, NFATC2IP, CARD8, CASC3, CTD-2224J9.8, PRPF38B, EHBP1, PTPN12, PELI1, BRPF3,
RNFT1, FBXO5, MGME1, ZNF227, PITPNB, ZNF320, KPNA1, TIAL1, RP11-89K11.1, COPS3, EYA2, HDAC2, IPO9, CEP95, BTF3L4, TICRR, WSB1, ZNF565, FERP1, HNRNPA2B1, ZNF184, YPEL1, YWHAZ, ACTR5, AC000041.8,
DONSON, AP2B1, TEX14, TIMCC, NKRF, CTA-246H3.11, PANK2, FIGN, PCBP2, SCYL2, RALA, SCAF4, MIB1, RP11-342A23.1, CCNI, TSLIG3B, RBM12, THOC2, MCM8, STRN, TOP3A, SH2D7, ARL2BPP2, CASP2, ARL2-SNX15,
MBTD1, MCTS2, CLCN5, NASP, RPRD1B, RP4-580O19.2, TP53BP1, ZNF702P, FBXW2, CSDE1, NRDC, BIRC8, HIP1, KHDRBS1, PLAA, PTBP3, SEPTIN2, RFPL3S, SPRY3, UBP1, TCAF1, CCNE1, DHX33, BICD1, LRRC37B
